Gene set: CAKI1
Species: Homo sapiens
Database: Harmonizome dataset CCLE Cell Line Gene Expression Profiles
Set type: cell line
Association: gene-cell line associations by differential expression of gene across cell lines
Measurement: gene expression by microarray

High expression (177):
OR12D2, OR2H1, CA3, COLEC10, TMEM72-AS1, USB1, CXCL6, IGFN1, RGS22, OR51B4, USP40, PDZK1IP1, GLIS1, SPINT3, DRC10, TMPRSS12, C2orf42, GNPDA2, PF4V1, GNG4, CLDN11, UTP25, LILRP2, C6orf58, BICC1,
AVPR2, SQSTM1, BEND7, AFAP1-AS1, KIRREL1, CFLAR-AS1, CLEC4E, NPHS2, IKBKE, TPK1, BMP5, TPCN1, MAP3K19, KCND1, MGMT, RHEX, METTL23, WNT1, JMJD6, ZBED6, AQP9, NFKBIZ, MXD4, LOC100506498, GPRC5C,
LRRC72, BPESC1, BRINP2, NTPCR, USF1, ZPLD1, ARSF, ODAPH, AMZ2, VCAM1, CCDC42, FGF2, VGLL2, NSAP11, PRKCE, CUL2, CD1D, SOD2, TFG, CXCL2, DYRK3, SYCE1L, TWF2, LINC00488, CFAP184,
IL6, CCDC140, HAS3, LOC100129935, TRIM55, KCNJ16, CCM2L, FLJ45513, GTF2H1, TERB2, ZC3H12A, BLID, SPX, EFHB, FTH1, TAT, TRAV30, HKDC1, CXCL1, CDC20B, LOC100652824, ACOX3, SQOR, DDX4, CYREN,
DCST1, CDKL3, LOC401134, QPRT, LOC100130815, IL21, NAT9, CRYBB2, LOC100505650, CELA2B, RPL13P5, PARD3, BBS12, SLC6A13, DGCR5, SSTR5, SLC66A1LP, GPR15LG, DCAF12L2, KRT27, H2BW2, NME7, CECR3, RXFP3, HPR,
NUDT5, ARHGEF28, TXK, CRX, GUCA1C, SPRY3, RP1, RNLS, MRC2, LOC340357, TNIP3, RAB42, OR51B5, STK32C, NIT2, LOC100505978, CYTL1, STRADA, SERTAD4-AS1, SLC60A1, ADAMTS12, TIMD4, SPATA18, ACO1, HTR4,
IL18, EEA1, CNGA1, EPHB2, TOM1L1, PCBD1, OR3A3, CDHR1, MAEA, TRIM37, LOC100507513, DGKI, TBCE, CSF2, ZBBX, PNKD, NRBF2, CDR2, CACYBP, RIPK2, WNT2, APOBEC3F, LOC100132735, EXOSC1, PYROXD2,
RAB29, ZDHHC16

Low expression (136):
- ONECUT1 (one cut homeobox 1)
- TAF11 (TATA-box binding protein associated factor 11)
- DAB2IP (DAB2 interacting protein)
- JARID2-AS1 (JARID2 antisense RNA 1)
- TBC1D13 (TBC1 domain family member 13)
- TRBV7-3 (T cell receptor beta variable 7-3)
- TTC16 (tetratricopeptide repeat domain 16)
- TMPRSS11E (transmembrane serine protease 11E)
- PWRN2 (Prader-Willi region non-protein coding RNA 2)
- TTLL5 (tubulin tyrosine ligase like 5)
- CABIN1 (calcineurin binding protein 1)
- LY6H (lymphocyte antigen 6 family member H)
- PRB4 (proline rich protein BstNI subfamily 4)
- TRIL (TLR4 interactor with leucine rich repeats)
- HMG20A (high mobility group 20A)
- KASH5 (KASH domain containing 5)
- FERMT3 (FERM domain containing kindlin 3)
- OR5J2 (olfactory receptor family 5 subfamily J member 2)
- DNAJB7 (DnaJ heat shock protein family (Hsp40) member B7)
- LOC100505811
- KLF13 (KLF transcription factor 13)
- NLRP5 (NLR family pyrin domain containing 5)
- ZNF644 (zinc finger protein 644)
- ZNF324 (zinc finger protein 324)
- SLC39A9 (solute carrier family 39 member 9)
- MGAT5B (alpha-1,6-mannosylglycoprotein 6-beta-N-acetylglucosaminyltransferase B)
- TAMM41 (TAM41 mitochondrial translocator assembly and maintenance homolog)
- INHA (inhibin subunit alpha)
- KCNH4 (potassium voltage-gated channel subfamily H member 4)
- TSTD2 (thiosulfate sulfurtransferase like domain containing 2)
- CCL16 (C-C motif chemokine ligand 16)
- CFAP107 (cilia and flagella associated protein 107)
- S100A8 (S100 calcium binding protein A8)
- LINC00545 (long intergenic non-protein coding RNA 545)
- DNASE1L2 (deoxyribonuclease 1 like 2)
- ZNF318 (zinc finger protein 318)
- UBE2G2 (ubiquitin conjugating enzyme E2 G2)
- LNX2 (ligand of numb-protein X 2)
- MYRFL (myelin regulatory factor like)
- GCH1 (GTP cyclohydrolase 1)
- GPC5 (glypican 5)
- SERPINB11 (serpin family B member 11)
- DOLPP1 (dolichyldiphosphatase 1)
- KRT71 (keratin 71)
- ASIC3 (acid sensing ion channel subunit 3)
- ANKRD60 (ankyrin repeat domain 60)
- H2BC6 (H2B clustered histone 6)
- SLCO2A1 (solute carrier organic anion transporter family member 2A1)
- PITPNB (phosphatidylinositol transfer protein beta)
- ACOT12 (acyl-CoA thioesterase 12)
- ARPP19 (cAMP regulated phosphoprotein 19)
- SLC39A3 (solute carrier family 39 member 3)
- ITGAL (integrin subunit alpha L)
- AZGP1 (alpha-2-glycoprotein 1, zinc-binding)
- ANAPC2 (anaphase promoting complex subunit 2)
- BARX1 (BARX homeobox 1)
- SLC26A3 (solute carrier family 26 member 3)
- ANO8 (anoctamin 8)
- SLC26A6 (solute carrier family 26 member 6)
- FEM1A (fem-1 homolog A)
- TIA1 (TIA1 cytotoxic granule associated RNA binding protein)
- ODF2 (outer dense fiber of sperm tails 2)
- HPCA (hippocalcin)
- ZFP2 (ZFP2 zinc finger protein)
- THAP7 (THAP domain containing 7)
- TRAIP (TRAF interacting protein)
- ZNF233 (zinc finger protein 233)
- EXOC5 (exocyst complex component 5)
- TMEM119 (transmembrane protein 119)
- TMEM225 (transmembrane protein 225)
- HNRNPA0 (heterogeneous nuclear ribonucleoprotein A0)
- WRNIP1 (WRN helicase interacting protein 1)
- H2AZ2 (H2A.Z variant histone 2)
- ZBTB1 (zinc finger and BTB domain containing 1)
- IMPG1 (interphotoreceptor matrix proteoglycan 1)
- HPCAL4 (hippocalcin like 4)
- JPH4 (junctophilin 4)
- LCE2B (late cornified envelope 2B)
- SPACA3 (sperm acrosome associated 3)
- TMEM87A (transmembrane protein 87A)
- CYP51A1 (cytochrome P450 family 51 subfamily A member 1)
- CELSR3 (cadherin EGF LAG seven-pass G-type receptor 3)
- NRG4 (neuregulin 4)
- CIPC (CLOCK interacting pacemaker)
- PPIL4 (peptidylprolyl isomerase like 4)
- YJU2 (YJU2 splicing factor homolog)
- TSLIG3B (tRNA splicing ligase complex subunit 3B)
- ZCCHC3 (zinc finger CCHC-type containing 3)
- TRAPPC6B (trafficking protein particle complex subunit 6B)
- STK35 (serine/threonine kinase 35)
- CALM1 (calmodulin 1)
- OPA3 (outer mitochondrial membrane lipid metabolism regulator OPA3)
- SNW1 (SNW domain containing 1)
- ENTPD2 (ectonucleoside triphosphate diphosphohydrolase 2)
- BRPF1 (bromodomain and PHD finger containing 1)
- ERCC4 (ERCC excision repair 4, endonuclease catalytic subunit)
- UBR7 (ubiquitin protein ligase E3 component n-recognin 7)
- MIER3 (MIER family member 3)
- LOC100131655
- ALOX12B (arachidonate 12-lipoxygenase, 12R type)
- TMPRSS13 (transmembrane serine protease 13)
- HTATSF1P2 (HIV-1 Tat specific factor 1 pseudogene 2)
- GRK2 (G protein-coupled receptor kinase 2)
- MLC1 (modulator of VRAC current 1)
- ZBED4 (zinc finger BED-type containing 4)
- RCOR1 (REST corepressor 1)
- PTGR3 (prostaglandin reductase 3)
- INO80C (INO80 complex subunit C)
- PAQR4 (progestin and adipoQ receptor family member 4)
- FANCE (FA complementation group E)
- CHST8 (carbohydrate sulfotransferase 8)
- ACTR1B (actin related protein 1B)
- BRSK2 (BR serine/threonine kinase 2)
- SOX13 (SRY-box transcription factor 13)
- CYP11A1 (cytochrome P450 family 11 subfamily A member 1)
- C5orf22 (chromosome 5 open reading frame 22)
- CDH4 (cadherin 4)
- IGLL1 (immunoglobulin lambda like polypeptide 1)
- LOC284023
- SUCNR1 (succinate receptor 1)
- NEURL4 (neuralized E3 ubiquitin protein ligase 4)
- TP73 (tumor protein p73)
- PPP4R3A (protein phosphatase 4 regulatory subunit 3A)
- TOPORS (TOP1 binding arginine/serine rich protein, E3 ubiquitin ligase)
- RGS9BP (regulator of G protein signaling 9 binding protein)
- MYH3 (myosin heavy chain 3)
- R3HDM2 (R3H domain containing 2)
- CD53 (CD53 molecule)
- BRD2 (bromodomain containing 2)
- CLASP2 (cytoplasmic linker associated protein 2)
- PROSER3 (proline and serine rich 3)
- TMEM61 (transmembrane protein 61)
- C3orf62 (chromosome 3 open reading frame 62)
- USP33 (ubiquitin specific peptidase 33)
- WDR86 (WD repeat domain 86)
- BRD1 (bromodomain containing 1)
